Gene set: Bone marrow_CT2_megakaryocyte-erythroid-mast cell progenitor
Species: Homo sapiens
Database: Harmonizome dataset HuBMAP ASCT+B Annotations
Link: http://purl.obolibrary.org/obo/CL_0000050
Set type: cell type
Association: gene-cell type associations from curated genetic association studies
Measurement: association by various assays and literature curation

Genes (14):
- CD14 (CD14 molecule)
- CD34 (CD34 molecule)
- CD38 (CD38 molecule)
- CTNNBL1 (catenin beta like 1)
- FCGR3B (Fc gamma receptor IIIb)
- FLT3 (fms related receptor tyrosine kinase 3)
- GATA1 (GATA binding protein 1)
- GATA2 (GATA binding protein 2)
- IL1B (interleukin 1 beta)
- IL3RA (interleukin 3 receptor subunit alpha)
- NCAM1 (neural cell adhesion molecule 1)
- PRSS57 (serine protease 57)
- SPINK2 (serine peptidase inhibitor Kazal type 2)
- TESPA1 (thymocyte expressed, positive selection associated 1)
